Gene set: MP_ABNORMAL_LIMBIC_SYSTEM_MORPHOLOGY
Species: Mus musculus
Database: MSigDB 2026.2.Mm, Mammalian Phenotype Ontology
Description: any structural anomaly of any of a collection of structures in the brain involved in emotion, motivation and emotional aspects of memory; these structures act together to control the endocrine system and the autonomic nervous system
Exact source: MP:0004166

Members (389):
Mapt, Shank3, Mvp, Nrp1, Ak8, Clptm1, Kif14, Mdk, Nsun5, Katna1, Ncoa6, Camk2a, Hsf2, Fgfr2, Tbr1, Disc1, Zg16, St8sia2, Chl1, Bdnf, Rps7, Efna3, Lrrtm1, Susd4, Kmt2d,
Psap, Mir124a-1hg, Fshr, Atp7a, Clcn3, Tnr, Prickle1, Tub, Hdac2, Agt, Kiss1r, Ctnnb1, Nr2f1, Aldh2, Suz12, Lhx5, Scn1a, Ncald, Wasf1, Nkx2-1, Zic2, Npas3, Shank1, Gclm, Cdk5r1,
Bbs2, Id4, Atp6v0a1, Dgcr8, Zic5, Pou3f2, Otx1, Bola2, Nr4a3, Plxna4, Reln, Pou1f1, Pafah1b1, Foxc1, Bicd2, Hprt1, Clstn3, Slc2a8, Kif2a, Basp1, Akt3, C3, Adgrb1, Tuba1a, Peg3,
Btg1, Prkab1, Cadm1, Ncam1, Trappc9, Tph2, Caln1, Rogdi, Tmem108, Immt, Agtpbp1, Prnp, Tlcd3b, Fabp7, Mbd1, Gdi1, Bcl2l11, Zbtb20, Maz, Slx1b, Pomgnt1, Cycs, Nrp2, Katnip, Zdhhc7,
Ndel1, Cpeb3, Agpat1, Cacng8, Sod2, Nos3, Gm2a, Slc6a8, Ctsd, Cdk5rap2, Atp6v1b2, Mecp2, Kcna1, Kcnq3, Cr1l, Ptpn6, Wls, Bex3, Cul3, Slitrk4, Cav1, Arnt2, Mkks, L1cam, Tspan7,
Dpysl4, Chn2, Ap5z1, Agtr1a, Bad, Plxna3, Lgi1, Slc30a3, Sox11, Ppp3ca, Apaf1, Lhx2, Col4a1, Agtr2, Zdhhc5, Stam, Atp1a2, Dab1, Ucp2, Dmrta2, Dgkb, Ptma, Nedd9, Lnx1, Hsd11b1,
Klf7, Cers2, Man2b1, Cxcr4, Eml1, Cep55, Pacsin1, Tbx6, Car1, Itsn1, Chmp2b, Spg11, Lmnb2, Tmem67, Kcnj6, Doc2a, Ppp4c, Efhc1, Inpp4a, Kdm4b, Gnptab, Lrrk2, Arfgef1, Dyrk1a, Tcf4,
Spn, Lrp8, Adcy3, Pcnt, Cplx2, Eif4ebp2, Trp73, Nr5a1, Bid, Dclk3, Dlg4, Manba, Cd81, Pik3r4, Usp14, Zfp597, Kptn, Man2c1, Ndn, Hesx1, Tmem151b, Fgf8, Ubb, Rere, Arhgef9,
Eef1d, Fzd9, Pdzd8, Dscam, Epm2a, Abcb1a, Ctnna2, Kif1b, Nfix, Faah, Tafa2, Ebf2, Tlr3, Iqsec2, Svbp, Pura, Hivep2, Rgs2, Map1b, Nsmf, Grn, Ywhaz, Nhlrc1, Pex7, Taok2,
Ap3m2, Cers6, Dbn1, Lrfn2, Lef1, Alg13, Htt, Ss18l1, Ntrk2, Olig3, Limk1, Clock, Cdh2, Cacng2, Map2, Nfib, C1qa, Hap1, Xpo4, Neurod1, Lrrtm4, Vax1, Kctd13, Prkn, Plxna2,
Avp, Snap25, Rsph9, Mapk8ip3, Slc1a2, Ephb1, Bbip1, Apc2, Klk8, Cln3, Fus, Pdcd6ip, Ston2, Pou3f3, Magee2, Mical1, Stambp, Arid1b, Gmppa, Lyst, Gal, Sox1, Cdkn1b, Sp4, Bcan,
Cit, Zic3, Ireb2, Emx2, Thra, Sox3, Shisa2, Rax, Mt3, Fmr1, Kif4, Ckb, Esr1, Otp, Sardh, Ppargc1a, Plcb1, Il33, Folh1, Bmi1, Trim67, Gmnc, Ephb2, Kalrn, Capza2,
Atp1a3, Foxg1, Plp1, Opn4, Dffa, Zfp423, Slc12a6, Mboat7, Pten, Csf1, Clcn7, Islr2, Hpca, Socs7, Vac14, Ywhae, Gpr101, Ldlr, Ythdf1, Pycr2, Zbtb18, Gria2, Pomk, Ube3b, Sema3f,
Tet1, Crmp1, Arl6, Pianp, Foxb1, Dcx, Ehmt1, Sema6b, Chd7, Apoe, Zdhhc17, Cspg4, Lhx6, Kif3b, Trib2, Npc1, Syn1, Sema6a, Gabrb3, Syngap1, Cpap, Rnf19a, Mycbp2, Epg5, Gpt2,
Arx, Ppt1, Jam3, Nr2e1, Rbfox3, Mir124a-1, Sim1, Mir199a-2, Tafa5, Brinp1, Fkrp, Psen1, Mrpl3, Gabra5, Nfia, Trio, Neurog2, Aqp4, Fyn, Bbs4, Bbs7, Elp2, Slc9a6, Ppp1r9b, Insyn1,
Vangl2, Lmx1a, Zfp521, Cdk5, Abi2, Cst3, Atat1, Gli3, Bbs1, Gabbr2, Tubg1, Cpe, Arsg, Naglu
